# late endosome membrane

Organism: Gallus gallus
Source: Gene Ontology annotations
Aspect: cellular component
Evidence codes: IBA biological aspect of ancestor; IEA electronic annotation; ISS sequence or structural similarity

The lipid bilayer surrounding a late endosome.

Genes annotated directly (6):
- GPR65 (G protein-coupled receptor 65): is active in, IEA | located in, IEA
- LAMP1 (lysosomal associated membrane protein 1): is active in, IBA | located in, IEA; ISS
- LAMTOR3 (late endosomal/lysosomal adaptor, MAPK and MTOR activator 3): located in, IEA; ISS
- NTRK1 (neurotrophic receptor tyrosine kinase 1): located in, IEA; ISS
- VAMP7 (vesicle associated membrane protein 7): located in, IEA; ISS; ISS PMID:10459012
- WDR91 (WD repeat domain 91): is active in, IBA | located in, IEA; ISS

Genes annotated directly: located in, IEA (72):
- CHMP2A (charged multivesicular body protein 2A)
- SLC1A1 (solute carrier family 1 member 1)
- CDC50A (cell division cycle 50 P4-ATPase accessory subunit A)
- SPPL2A (signal peptide peptidase like 2A)
- ABCB6 (ATP binding cassette subfamily B member 6)
- LAPTM4A (lysosomal protein transmembrane 4 alpha)
- SLC30A3 (solute carrier family 30 member 3)
- SLC30A4 (solute carrier family 30 member 4)
- PLD1 (phospholipase D1)
- VPS41 (VPS41 subunit of HOPS complex)
- TPCN2 (two pore segment channel 2)
- LAPTM4B (lysosomal protein transmembrane 4 beta)
- SNF8 (SNF8, ESCRT-II complex subunit)
- DYSF (dysferlin)
- SLC31A2 (solute carrier family 31 member 2)
- TMEM59 (transmembrane protein 59)
- PIKFYVE (phosphoinositide kinase, FYVE-type zinc finger containing)
- TMEM55A (transmembrane protein 55A)
- PLD3 (phospholipase D family member 3)
- VOPP1 (vesicular, overexpressed in cancer, prosurvival protein 1)
- VPS16 (VPS16 core subunit of CORVET and HOPS complexes)
- CLCN3 (chloride voltage-gated channel 3)
- CHMP4C (charged multivesicular body protein 4C)
- TSPAN15L (tetraspanin 15 like)
- TSPAN15 (tetraspanin 15)
- VPS33B (VPS33B late endosome and lysosome associated)
- NPC1 (NPC intracellular cholesterol transporter 1)
- LAMTOR2 (late endosomal/lysosomal adaptor, MAPK and MTOR activator 2)
- ATP10B (ATPase phospholipid transporting 10B (putative))
- STARD3NL (STARD3 N-terminal like)
- VPS37D (VPS37D subunit of ESCRT-I)
- RAB39A (RAB39A, member RAS oncogene family)
- VPS37B (VPS37B subunit of ESCRT-I)
- UBXN6 (UBX domain protein 6)
- LOC107054634 (lipopolysaccharide-induced tumor necrosis factor-alpha factor homolog)
- TMEM106B (transmembrane protein 106B)
- CHMP2B (charged multivesicular body protein 2B)
- SNX16 (sorting nexin 16)
- MREG (melanoregulin)
- VPS4A (vacuolar protein sorting 4 homolog A)
- SLC31A1 (solute carrier family 31 member 1)
- VPS11 (VPS11 core subunit of CORVET and HOPS complexes)
- ARL8B (ADP ribosylation factor like GTPase 8B)
- CYB561A3 (cytochrome b561 family member A3)
- VPS33A (VPS33A core subunit of CORVET and HOPS)
- ENTREP1 (endosomal transmembrane epsin interactor 1)
- ABHD6 (abhydrolase domain containing 6)
- RAB7A (RAB7A, member RAS oncogene family)
- SLC11A2 (solute carrier family 11 member 2)
- SLC38A9 (solute carrier family 38 member 9)
- AP5M1 (adaptor related protein complex 5 mu 1 subunit)
- NOTCH1 (notch 1)
- ABCA5 (ATP binding cassette subfamily A member 5)
- MVB12B (multivesicular body subunit 12B)
- ATG9A (autophagy related 9A)
- WDR81 (WD repeat domain 81)
- ATP13A3 (ATPase 13A3)
- STX11 (syntaxin 11)
- MYOF (myoferlin)
- VPS37C (VPS37C subunit of ESCRT-I)
- CHMP6 (charged multivesicular body protein 6)
- LAMTOR1 (late endosomal/lysosomal adaptor, MAPK and MTOR activator 1)
- SLC29A3 (solute carrier family 29 member 3)
- MVB12A (multivesicular body subunit 12A)
- VPS18 (VPS18 core subunit of CORVET and HOPS complexes)
- CHMP1B (charged multivesicular body protein 1B)
- CDIP1 (cell death-inducing p53 target 1)
- ARL8BL (ADP-ribosylation factor-like 8B-like)
- CD63 (CD63 molecule)
- VPS4B (vacuolar protein sorting 4 homolog B)
- ANXA6 (annexin A6)
- VPS37A (VPS37A subunit of ESCRT-I)

Genes annotated directly: is active in, IBA | located in, IEA (8):
RMC1, PIP4P1, STARD3, ATP13A2, VPS36, LAMP2, ATP13A4, VTI1B

Genes annotated directly: is active in, IBA (15):
A0A8V0X9R3, ATP13A5, B2M, BLB1, BLB2, DMA, DMB1, DMB2, LAMP3, LAMP5, MARCHF8, MHCY2B1, MHCY2B2, MHCY2B7, P23068

Genes annotated directly: located in, ISS; IEA (7):
ARL8A, CHMP4B, LITAF, MAPKAP1, NSG1, RNF13, SLC11A1

Further genes annotated to more specific terms (9):
- CHMP3 (charged multivesicular body protein 3)
- CHMP5 (charged multivesicular body protein 5)
- CHMP7 (charged multivesicular body protein 7)
- HGS (hepatocyte growth factor-regulated tyrosine kinase substrate)
- HMP19 (HMP19 protein)
- PMEL (premelanosome protein)
- SLC9A8 (solute carrier family 9 member A8)
- SORL1 (sortilin related receptor 1)
- TMEM9 (transmembrane protein 9)

Identifier: GO:0031902
Parent terms: is a endosome membrane; part of late endosome
Child terms with annotated genes: multivesicular body membrane (18); cytoplasmic side of late endosome membrane (3)
